# focal adhesion

Organism: Xenopus tropicalis
Source: Gene Ontology annotations
Aspect: cellular component
Evidence codes: IBA biological aspect of ancestor; IEA electronic annotation; ISS sequence or structural similarity

A cell-substrate junction that anchors the cell to the extracellular matrix and that forms a point of termination of actin filaments. In insects focal adhesion has also been referred to as hemi-adherens junction (HAJ).

Genes annotated directly (4):
- actb (actin, beta): located in, ISS
- actg1 (actin gamma 1): located in, ISS
- actn1 (actinin alpha 1): located in, ISS
- zyx (zyxin): located in, ISS; IEA | is active in, IBA

Genes annotated directly: located in, IEA | is active in, IBA (16):
pxn, bcar1, enah, tns3, tns4, tln1, tns2, itgb3, tgfb1i1, lims1, ilk, vcl, vasp, dlc1, tln2, tns1

Genes annotated directly: located in, IEA (27):
adgrb1 ambra1 arhgap26 atat1 cass4 cpne1 cpne3 cttn dixdc1 fam107a flii flrt1 flrt3 gak itgav map2k1 nedd9 nox4 palld pdpk1 prag1 ptk2 ptk2b ptpra slc6a4
tes wasf1

Genes annotated directly: colocalizes with, IBA (7):
- xirp2 (xin actin binding repeat containing 2)
- cav3.2 (caveolin 3, gene 2)
- xirp1 (xin actin binding repeat containing 1)
- cav2 (caveolin 2)
- XB5932841 (provisional ortholog of caveolin 2)
- cav3 (caveolin 3, gene 1)
- cav1 (caveolin 1)

Genes annotated directly: is active in, IBA (26):
fermt1, itgbl1, itgb6, lasp1, fblim1, efs, evl, itgb2, nexn, itgb1, itgb5, parvb, itgb7, lpp, parva, parvg, peak1, fermt2, asap3, itgb4, arhgap24, nrp1, dst, neb, itgb8,
plec

Identifier: GO:0005925
Synonyms: connecting hemi-adherens junction; focal contact; HAJ; hemi-adherens junction
Parent terms: is a cell-substrate junction
